# Carney-Stratakis syndrome

Organism: Saccharomyces cerevisiae S288C
Source: Alliance of Genome Resources disease annotations
Evidence codes: IEA electronic annotation

A syndrome that is characterized by the presence of multicentric paragangliomas and multifocal gastrointestinal stromal sarcoma tumors.

Associated genes (6):
- SHH3 (protein SHH3): implicated via orthology, IEA based on SDHC (Hsa)
- SDH2 (succinate dehydrogenase iron-sulfur protein subunit SDH2): implicated via orthology, IEA based on SDHB (Hsa)
- SHH4 (protein SHH4): implicated via orthology, IEA based on SDHD (Hsa)
- SDH3 (succinate dehydrogenase cytochrome b subunit SDH3): implicated via orthology, IEA based on SDHC (Hsa)
- TIM18 (Tim18p): implicated via orthology, IEA based on SDHD (Hsa)
- SDH4 (succinate dehydrogenase membrane anchor subunit SDH4): implicated via orthology, IEA based on SDHD (Hsa)

Identifier: DOID:0080533
Synonyms: Carney dyad; gist-paraganglioma dyad; paraganglioma and gastric stromal sarcoma; paraganglioma and gastric stromal sarcoma syndrome; paraganglioma and gastrointestinal stromal tumor
Parent terms: is a autosomal dominant disease; is a paraganglioma; is a syndrome; is a gastrointestinal stromal tumor
